Transcription factor: Egr2 (early growth response 2)
Species: Rattus norvegicus
Database: TFLink, small- and large-scale evidence

Targets (1549):
A630001G21Rikl, Aaas, Aamp, Abcd2, Abhd1, Abhd13, Abhd16a, Abhd17c, Abhd3, Abraxas1, Abt1, Acaa2, Acadsb, Acly, Acnat2, Acot7, Acp2, Acsbg3, Acsl4, Acss1, Actb, Actl6b, Actn4, Actr1b, Acy1,
Adam11, Adam34l, Adamts7, Adat2, Adcy6, Add1, Adgra2, Adh5, Adm, Adora2b, Adprh, Adprs, Adrm1, Adss1, Adss2, Aff4, Afg2a, Agfg1, Agpat1, Agrn, Ahctf1, Ahcyl2, Ahnak, Aifm1, Akap10,
Akap11, Akap12, Akap9, Akirin1, Alcam, Aldh9a1, Aldoa, Alg5, Amacr, Amdhd2, Amfr, Ammecr1, Amotl2, Amz2, Anapc2, Ankrd16, Ankrd40, Ankrd50, Ano10, Ano8, Anxa9, Ap1s2, Apba1, Api5, Aplnr,
Apmap, Apoe, Apoo, App, Arc, Arcn1, Arf1, Arf3, Arfrp1, Arhgap26, Arhgap29, Arhgap39, Arhgdia, Arhgef40, Arhgef7, Arid1a, Arid2, Arid3a, Arid5a, Arih1, Arl16, Arl2bp, Arl5b, Arl6, Armcx4,
Arpc1b, Arpc3, Arpc5, Arsl, Ash1l, Asph, Asphd1, Atad2, Atf2, Atg2a, Atg4b, Atp13a3, Atp2a2, Atp2b1, Atp5mc2, Atp5pd, Atp6v0a1, Atp6v0a4, Atp6v0e1, Atp6v1b2, Atp6v1c1, Atpaf2, Atr, Atraid, Atxn2l,
Atxn3, Atxn7, Aup1, Avpi1, B3galnt2, B3gat3, B4galt6, B4galt7, Bace2, Bad, Baiap2, Baiap2l1, Bambi, Barx2, Bbln, Bcam, Bckdk, Bcl2l11, Bcl7c, Bdp1, Bet1, Bet1l, Bhmt, Birc5, Blmh,
Bltp3b, Blvrb, Bmal1, Borcs8, Braf, Brf1, Brpf1, Btaf1, Btbd6, Btg1, Bud13, C19h19orf53, C19h1orf198, C2cd2l, C2h1orf52, C5h9orf43, C8h15orf61, C8h3orf18, Cab39l, Cabin1, Cacfd1, Cacna1h, Cacng2, Cage1, Camta1,
Cand1, Capzb, Carnmt1, Casp2, Catsper2, Cblc, Cbx8, Ccdc107, Ccdc134, Ccdc24, Ccdc61, Ccdc8, Ccdc82, Ccdc85a, Ccdc87, Ccm2, Ccndbp1, Ccni, Ccnjl, Ccs, Cct4, Cd63, Cd82, Cd99, Cdc14a,
Cdc42, Cdc42ep2, Cdc42ep5, Cdc42se1, Cdc45, Cdip1, Cdk10, Cdk13, Cdk17, Cdk9, Cdkn1b, Cdkn2b, Cdon, Cdr2l, Cebpa, Cebpzos, Cemip, Cep120, Cep131, Cep295, Cep295nl, Cep350, Cep85l, Cep95, Cfl2,
Cggbp1, Chd1l, Chd2, Chd4, Chek2, Chmp1a, Chpt1, Chst2, Ciao2b, Cimip3, Cirbp, Ckap4, Clasp1, Clasp2, Clcc1, Cldn19, Cldnd1, Clic4, Clk2, Clptm1, Clptm1l, Cltc, Clybl, Cmip, Cmtm6,
Cnbp, Cnep1r1, Cnih4, Cnksr3, Cnnm4, Cnot12, Cnot4, Cnot7, Cnp, Cntf, Coa5, Coa7, Col4a1, Col8a2, Comt, Copg1, Coro1b, Cox19, Cox5a, Cpsf3, Crebrf, Crlf2, Crocc, Crot, Crtc1,
Cryzl1, Csf2ra, Csnk1a1, Csnk1g2, Csnk2a2, Cspg5, Cstb, Cstf3, Ctbp1, Ctcf, Ctnnbip1, Cttnbp2nl, Cul3, Cul5, Cxcl16, Cyb5r3, Cyba, Cyfip1, Cyp46a1, Cyp51, Dagla, Daglb, Dalrd3, Dap3, Daxx,
Dazap1, Dazap2, Dcaf11, Dcaf12l1, Dcaf6, Dcaf8, Dcbld2, Dck, Dcps, Ddhd1, Ddhd2, Ddx20, Ddx41, Dek, Denr, Det1, Dgat1, Dgcr2, Dgkz, Dhcr7, Dhfr, Dhrs7, Dhx58, Diaph1, Dip2b,
Dipk1a, Dipk1b, Dipk2a, Disp2, Dkc1, Dlc1, Dlg5, Dlx3, Dmd, Dmtf1, Dmwd, Dnaaf5, Dnaaf9, Dnah6, Dnai1, Dnai4, Dnaja1, Dnajb5, Dnpep, Dock7, Dock9, Dok1, Dolk, Dop1a, Dot1l,
Dpp8, Dpy19l4, Drap1, Drc8, Dstyk, Dtnbp1, Dtwd2, Dus1l, Dusp10, Dusp15, Dux4, Dvl1, Dvl2, Dvl3, Dynlt1, Dyrk1b, Dyrk2, E2f1, E2f3, Eaf2, Ebf1, Echdc1, Echdc3, Eci2, Edc3,
Edc4, Eef1a1, Eef1akmt1, Eef2, Eefsec, Eepd1, Efemp2, Efr3b, Egfl8, Egln2, Ehbp1, Eid1, Eif1a, Eif2b1, Eif3j, Eif5, Eif5a, Elmod3, Eloa, Elob, Emc2, Eml6, Emp2, Enpp1, Entr1,
Entrep3, Eola1, Epas1, Epc1, Ephb1, Epn1, Epn2, Eps15, Erbb2, Erf, Erich3, Erlin1, Erlin2, Erp29, Etfb, Ets1, Eva1b, Exosc8, Exosc9, Fa2h, Faap100, Fabp5, Fam120b, Fam120c, Fam13b,
Fam168a, Fam168b, Fam219a, Fam220a, Fam221b, Fam3c, Fam78b, Fam89a, Fam89b, Fancc, Far1, Farp2, Fbh1, Fbxl19, Fbxl21, Fbxl3, Fbxo31, Fbxo45, Fcho2, Fchsd1, Fdft1, Fem1a, Fem1b, Fermt2, Fgf12,
Fhod3, Fig4, Fitm2, Fkbp2, Fkbp9, Flot1, Fnip2, Fnta, Fntb, Fosl2, Foxd2, Foxe3, Frmd3, Frmd6, Frs2, Fscn1, Fth1, Ftsj1, Fundc1, Fus, Fxn, Fzd1, Fzd5, Fzd7, Fzr1,
G6pc3, Gab1, Gabarap, Gal3st1, Galk1, Galnt10, Ganab, Garin2, Gas1, Gatb, Gbe1, Gca, Gcat, Gclc, Gdf15, Gdi1, Gen1, Ggnbp2, Ghr, Gid4, Gid8, Gigyf2, Gjb2, Gldn, Glg1,
Gli2, Glmn, Glrx3, Gls, Gmcl1, Gnai3, Gnas, Gnat3, Gnb2, Gne, Gng5, Gnptab, Gpatch3, Gpr137, Gpr155, Gpr157, Gpr158, Gpr176, Gps1, Gpsm1, Gramd4, Grb2, Grm8, Grpel1, Gsk3b,
Gsx1, Gtf2a1, Gtf2a2, Gtf2f2, Gtpbp1, Gtpbp2, Gulp1, Gzmbl1, H1f10, H1f4, H2ac12, H2afx, H2bc12, H3c15, H4c2, Hacd2, Hacd3, Hacd4, Hadha, Hapstr1, Has2, Haus8, Hcn3, Hdac1, Hddc3,
Hdgf, Hdgfl3, Hdhd2, Hectd1, Helq, Hemk2, Herc4, Hexb, Hexim1, Hgs, Hic2, Hipk1, Hipk2, Hipk4, Hist1h1c, Hist1h2bl, Hist1h2bq, Hmces, Hmgcr, Hnrnpd, Hnrnph1, Hnrnph3, Hnrnpk, Hpcal1, Hps6,
Hs6st1, Hscb, Hsd17b11, Hsp90ab1, Hspa4l, Hspd1, Hspe1, Htra2, Htt, Hus1, Hyal2, Id4, Ier3, Iffo2, Ifitm5, Ifnar1, Ifrd1, Ift25, Igbp1, Igf2bp2, Ighmbp2, Ikzf5, Il17rd, Il20ra, Ilf3,
Ilkap, Ilrun, Impa2, Impact, Inip, Inpp5e, Inpp5k, Ints15, Iqcb1, Irs2, Itga6, Itga9, Itgav, Itgb1, Itgb1bp1, Itgb8, Itpk1, Ivns1abp, Jag1, Jazf1, Jdp2, Jmjd1c, Jmjd7, Josd1, Jrkl,
Junb, Jund, Kalrn, Kansl3, Kat14, Kat6a, Katnbl1, Kbtbd4, Kcnb1, Kcnd3, Kcnh4, Kcnj11, Kcnk12, Kctd11, Kctd18, Kctd2, Kctd20, Kctd3, Kctd7, Kdm2a, Kdm3a, Kdm3b, Kdm4c, Kdsr, Khdrbs1,
Khsrp, Kiaa0319l, Kif16b, Kif19, Kif27, Kif2a, Kifc2, Klf16, Klf2, Klf6, Klhdc10, Klhdc4, Klhl15, Klhl20, Klhl21, Klhl9, Kmt5c, Kpna3, Krcc1, Krtap14l, Lag3, Lama4, Lamb1, Large1, Lca5,
Lclat1, Lcmt1, Ldlrap1, Leprot, Leprotl1, Lig4, Lima1, Limd1, Llgl1, Lmbrd1, Lmln, Lmtk2, Lratd1, Lratd2, Lrfn4, Lrif1, Lrig2, Lrig3, Lrp1, Lrp6, Lrrc14, Lrrc42, Lrrc58, Lrrk2, Lsm11,
Lsm14b, Lsmem2, Ltbr, Lypla2, Lyrm7, Lyrm9, Lyset, Lysmd2, Lysmd3, Lzts1, Macir, Madcam1, Mafb, Mafk, Mag, Magi2, Mak, Maml1, Manf, Map4k4, Map7d1, Mapk1, Mapk14, Mapk3, Mapk6,
Mapk8ip3, Mapkbp1, Mapre1, Mapt, Marchf6, Marchf7, Mast3, Matn3, Matr3, Maz, Mbd3, Mboat2, Mccc1, Mcm2, Mcm4, Mcmbp, Meaf6, Med14, Metap1, Metrnl, Mettl18, Mettl9, Mex3a, Mex3d, Mgat4b,
Mgat5b, Mgll, Mia2, Micall2, Micu1, Micu3, Midn, Mief1, Mier3, Mims2, Mindy3, Mink1, Mios, Mknk2, Mkrn2, Mlf2, Mllt11, Mmp14, Mmp17, Mnt, Moap1, Mob1b, Morc3, Morf4l1, Mpc2,
Mppe1, Mpz, Mras, Mroh3, Mrpl1, Mrpl13, Mrpl14, Mrpl21, Mrpl32, Mrpl48, Mrps18c, Mrps27, Mrps35, Msantd5, Mtbp, Mtcl2, Mterf2, Mthfd2l, Mtmr3, Mtres1, Mxd1, Mybl2, Mycn, Myh10, Myh9,
Myl12b, Mylip, Myo19, Myo1b, Myo9b, Mypop, Naa12, Nab1, Nab2, Nabp1, Nap1l4, Napepld, Napg, Nat14, Naxe, Nbl1, Ncapg2, Ncbp1, Ncbp3, Ncdn, Ncmap, Ncor1, Ndfip1, Ndrg1, Ndufs3,
Nectin2, Nedd4, Nek6, Nelfe, Nemp2, Nenf, Nfe2l1, Nfkb2, Nfx1, Nfxl1, Nfyb, Nherf1, Nhlrc1, Nhlrc3, Ninj1, Nipal1, Nipsnap2, Nkain4, Nkd1, Nln, Nmd3, Nme1, Nod1, Nol10, Nomo1,
Nopchap1, Notch1, Npc1, Npdc1, Npm1, Npm3, Npr3, Nptn, Nptx1, Nr1d2, Nr2f6, Nr4a1, Nras, Nrip2, Nsd1, Nsf, Nsmf, Nsun2, Nubp2, Nudt16l1, Nudt17, Nudt6, Nuf2, Nup210, Nup93,
Nvl, Oaz2, Obi1, Olfml2a, Olfml2b, Or4a68, Or9e1b, Orai1, Orc3, Orc4, Osbp, Osbpl11, Osbpl2, Otud7b, P2rx7, P4ha1, P4hb, Pabir1, Pabpc1, Pabpc4, Pacsin2, Paip1, Pak4, Palm, Pals1,
Pan2, Pank1, Paqr6, Pard3b, Park7, Parm1, Parp3, Pbx1_predicted, Pcbp2, Pcbp4, Pcgf5, Pcm1, Pcmt1, Pcsk4, Pcsk5, Pcyt1a, Pdcd4, Pde8a, Pdf, Pdgfrb, Pdia3, Pdia6, Pdik1l, Pdlim7, Pdp1,
Pdpk1, Pea15, Per3, Pex11a, Pex3, Pex5l, Pgap1, Pgm2l1, Phf13, Phf23, Phka1, Phlda1, Phlda3, Phldb1, Phlpp1, Phtf2, Pi4kb, Pias4, Piezo2, Pigl, Pigp, Pigy, Pik3c3, Pik3r1, Pik3r3,
Pin1, Pip4k2b, Pip4p2, Pip5k1c, Pisd, Pitpna, Pja1, Pkd1, Pkd2, Pkn1, Plaat3, Plagl2, Plekha4, Plekha8, Plekho1, Plk3, Plxdc2, Pmp22, Pmpca, Pnkd, Pnrc1, Pofut1, Pogz, Poldip2, Pole,
Pole3, Pole4, Polr1h, Polr3e, Polr3f, Polr3gl, Pomk, Pou2f1, Pou3f2, Ppard, Ppargc1b, Ppfia1, Ppfibp1, Ppif, Ppig, Ppip5k2, Ppm1d, Ppp1cb, Ppp1cc, Ppp1r12a, Ppp1r12b, Ppp1r15a, Ppp1r15b, Ppp1r8, Ppp1r9b,
Ppp3ca, Prdm15, Prdm4, Prdm5, Prdx2, Prdx5, Prima1, Prkaca, Prkag1, Prkca, Prkd1, Prkdc, Prkrip1, Prmt7, Pros1, Proser1, Prpsap1, Prpsap2, Prr14l, Prrc2a, Prrt1, Prx, Prxl2c, Psapl1, Psma2,
Psmc1, Psmd12, Pstpip1, Ptbp1, Ptbp2, Ptbp3, Ptcd2, Ptch1, Pten, Ptges3l1, Ptgr2, Ptma, Ptms, Ptpn1, Ptpn13, Ptpn14, Ptpn18, Ptpn2, Ptpn4, Ptprj, Pum2, Purb, Pxmp2, Pxn, Pygm,
Pyroxd2, Qki, Qser1, Qtgal, Rab11fip1, Rab12, Rab15, Rab20, Rab2a, Rab2b, Rab33a, Rab34, Rab35, Rab40b, Rab40c, Rab6a, Rabggta, Rabggtb, Rad17, Rad50, Raf1, Rapgef6, Rara, Rars2, Rasgef1c,
Rasip1, Rbbp5, Rbbp6, Rbbp7, Rbfa, Rbm38, Rbm4b, Rbpjl2, Rcc1, Rcn2, Recql4, Reep6, Rell1, Reln, Repin1, Rere, Retsat, Rffl, Rfng, Rfx3, Rfxank, RGD1306397_predicted, Rgl1, Rgl2, Rhbdf2,
Rhob, Rhobtb3, Rhoc, Rhoq, Rhot1, Ric8a, Rimoc1, Riok1, Ripk2, Ripor1, Rlf, Rmnd5a, Rnaseh2a, Rnaseh2b, Rnd3, Rnf122, Rnf123, Rnf139, Rnf141, Rnf146, Rnf149, Rnf169, Rnf19a, Rnf2, Rnf227,
Rnf44, Rnf5, Rnf6, Rngtt, Rnh1, Rock2, Rogdi, Rpap2, Rpia, Rpl12, Rpl27a, Rpl3, Rpl31, Rpl36, Rprd1a, Rprml, Rps27l, Rps6ka4, Rps6ka5, Rps6kb2, Rpusd4, Rrbp1, Rrp1, Rrp9, Rtn3,
Rundc3b, Rxrb, S100pbp, Samtor, Sart1, Sav1, Sbf2, Sbno1, Sbno2, Scaf11, Scamp3, Scamp5, Scarb1, Scnn1g, Scyl1, Sdad1, Sdcbp, Sdhc, Sdk2, Sec14l3, Sec14l5, Sec22b, Sec23a, Sec31b, Sec61a2,
Secisbp2l, Sema4c, Sema6d, Senp6, Septin10, Serpinh1, Setd5, Setd7, Sez6, Sez6l2, Sfswap, Sgtb, Sh2b2, Sh2b3, Sh3gl1, Sh3glb1, Sh3pxd2b, Sh3rf2, Sh3tc2, Shisa2, Shisa4, Siah2, Sidt2, Sik2, Sipa1l2,
Ski, Skic2, Skil, Slain2, Slc10a3, Slc12a2, Slc12a7, Slc15a4, Slc16a1, Slc22a5, Slc25a10, Slc25a29, Slc25a37, Slc25a40, Slc30a1, Slc35a1, Slc35a2, Slc35c2, Slc35e1, Slc35e3, Slc35f2, Slc38a6, Slc44a1, Slc48a1, Slc4a7,
Slc50a1, Slc5a6, Slc6a8, Slc9a1, Slc9a3, Slc9a8, Slf2, Smad3, Smad7, Smarca2, Smarcal1, Smarcc2, Smc6, Smchd1, Smdt1, Smg5, Smg7, Smim48, Smo, Smokl3, Smox, Smyd5, Snapin, Snca, Snn,
Snrnp27, Snta1, Sntg2, Snx15, Snx18, Snx30, Snx8, Soat1, Sod2, Sod3, Sorcs1, Sowahc, Sox10, Sox13, Spag9, Spata1, Spata13, Spata24, Spata33, Spcs3, Sphk1, Spire1, Sppl2a, Spryd7, Spsb3,
Sptb, Spty2d1, Sqle, Srbd1, Srd5a1, Srebf2, Srf, Srgap1, Srgap2, Srm, Srsf5, Srsf6, Srsf7, Ssbp3, Ssh1, Ssna1, Sspn, St3gal5, Stag1, Stard6, Stau1, Stbd1, Stim2, Stk3, Stmn1,
Stox2, Stradb, Strn, Strn3, Strn4, Sts, Stx2, Stxbp3, Styx, Suclg2, Sun2, Supt16h, Susd6, Suv39h2, Suz12, Syngr2, Synj1, Synj2, Syt11, Syt7, Szrd1, Tacc1, Taf9, Tamalin, Tas1r2,
Tbc1d10a, Tbc1d12, Tbc1d13, Tbc1d14, Tbc1d2b, Tbc1d31, Tbc1d32, Tbcc, Tbcd, Tbl2, Tbx2, Tcap, Tcf12, Tcirg1, Tcof1, Tec, Tecpr1, Tef, Tent4a, Tent4b, Tet2, Tfam, Tfap4, Tfcp2, Tgif2,
Tgoln2, Thap4, Thap6, Thop1, Thra, Thrap3, Thumpd3, Timm50, Timp1, Tle1, Tle2, Tlk1, Tlnrd1, Tmed5, Tmed7, Tmem121, Tmem121b, Tmem131l, Tmem179, Tmem191c, Tmem204, Tmem243, Tmem250, Tmem268, Tmem60,
Tmf1, Tmpo, Tmsb4x, Tnfaip8l1, Tnfrsf12a, Tomm40l, Tomm6, Top1mt, Tor1aip2, Tox4, Tp53i11, Tp53i13, Tpcn2, Tpt1, Trabd, Traf4, Trak2, Trim28, Trim3, Trim47, Trmt11, Trmt112, Trmt5, Tsc22d1, Tsfm,
Tspan14, Tspyl2, Tstd2, Ttbk2, Ttc3, Ttc39d, Ttc5, Ttc7a, Ttc9, Ttc9b, Ttl, Ttpal, Ttyh3, Twf2, Txnl4a, U2surp, Uaca, Uba3, Ubc, Ube2e1, Ube2e3, Ube2g1, Ube2g2, Ube2q1, Ube2ql1,
Ube2z, Ube3a, Ube3c, Ubl3, Ubqln1, Ubxn1, Uchl3, Uckl1, Ucp2, Ufd1, Ugdh, Ugt8, Uimc1, Ulk1, Ulk2, Unc50, Unc5b, Upf1, Uqcrq, Urgcp, Uri1, Uros, Uso1, Usp15, Usp2,
Usp25, Usp28, Usp3, Usp4, Usp6nl, Usp9x, Uspl1, Ust, Vamp1, Vamp2, Vamp3, Vamp4, Vapa, Vars2, Vgll3, Vhl, Vma12, Vps18, Vps28, Vps37a, Vps37d, Vps9d1, Wbp4, Wdr12, Wdr18,
Wdr37, Wdr38, Wdr45b, Wdr53, Wdr70, Wfdc1, Wif1, Wipi2, Wnt6, Wrap73, Wwc2, Xpr1, Xrn1, Xxylt1, Yae1, Yap1, Yars1, Ypel2, Ythdf2, Ythdf3, Ywhab, Ywhaz, Yy1, Zbtb1, Zbtb12,
Zbtb25, Zbtb35, Zbtb37, Zbtb42, Zbtb7b, Zc3h14, Zc3h4, Zc3h7b, Zc3hav1, Zcchc2, Zcchc3, Zdhhc17, Zdhhc8, Zer1, Zfand5, Zfp105, Zfp148, Zfp212, Zfp24, Zfp276, Zfp346, Zfp36, Zfp36l1, Zfp36l2, Zfp41,
Zfp428, Zfp451, Zfp507, Zfp516, Zfp641, Zfp653, Zfp689, Zfp706, Zfp746, Zfp853, Zftraf1, Zfyve21, Zgpat, Zkscan3, Zmat1, Zmynd19, Znf768, Znfx1, Znrd1as1, Znrf2, Zpr1, Zswim4, Zswim5, Zxdc
